Organism: Danio rerio
Source: FishEnrichr library GO Biological Process GeneRIF Predicted zscore
Set type: genes predicted for the term from their co-expression with genes already linked to it

Genes (101):
ackr3b, adgra2, ajuba, amotl2a, aqp3a, ar, bmp2a, boc, cav1, cavin1b, ccdc80, cd2ap, cdh2, cdon, cemip2, cfl1l, cldnb, col12a1a, col12a1b, col18a1a, col1a1b, crabp2a, creb3l2, crim1, dlx2a,
dlx3b, dusp6, ednraa, egfra, egr2b, enpp2, ephb4b, erbb2, erbb3a, erbb3b, fgfr2, fosl2, foxc1b, frem1b, furina, gli2a, gli2b, gna12a, gpc4, grhl1, hapln1a, hey1, hgfa, hspg2, igf2b,
il4r.1, inppl1a, ism1, itgb1a, jdp2b, jupa, kdm6ba, klf6a, kremen1, lamb1a, loxl3b, lrp5, ltbp3, lum, mmp14a, mmp14b, mmp2, myo1ea, net1, notch3, pard6gb, pdgfra, piezo1, plod1a, plod3,
plxnb2a.1, ptgdsb.1, ptges, quob, rgs4, selenon, serpine1, slc20a1b, slit3, sox10, sox9a, sparc, spry4, stat3, tfap2c, tgfb1a, tgfb3, tnr, tp53bp2a, tp63, twist3, vclb, wls, wnt5b, wnt9a,
yap1

Set: pancreas morphogenesis (GO:0061113)
